purine nucleobase biosynthetic process
Caenorhabditis elegans, Gene Ontology annotations

The chemical reactions and pathways resulting in the formation of purine nucleobases, one of the two classes of nitrogen-containing ring compounds found in DNA and RNA, which include adenine and guanine.

Identifier: GO:0009113
Synonyms: purine base anabolism; purine base biosynthesis; purine base biosynthetic process; purine base formation; purine base synthesis
Parent terms: is a purine nucleobase metabolic process; is a nucleobase biosynthetic process; is a purine-containing compound biosynthetic process
Child terms with annotated genes: purine nucleobase salvage (3); adenine biosynthetic process (2); guanine biosynthetic process (1); hypoxanthine biosynthetic process (1)
Aspect: biological process
Evidence codes: IEA electronic annotation

Genes annotated directly (2):
- F38B6.4 (Phosphoribosylglycinamide formyltransferase): involved in, IEA
- ppat-1 (Amidophosphoribosyltransferase): involved in, IEA

Further genes annotated to more specific terms (3):
- adah-1 (adenosine deaminase)
- aprt-1 (Adenine phosphoribosyltransferase)
- hprt-1 (Hypoxanthine phosphoribosyltransferase)
